# TMSB10

Organism: Homo sapiens
Source: miEAA, NPInter mature

microRNAs (16):
hsa-miR-1469, hsa-miR-216a-3p, hsa-miR-148a-3p, hsa-miR-148b-3p, hsa-miR-152-3p, hsa-miR-3681-3p, hsa-miR-499a-3p, hsa-miR-27b-3p, hsa-miR-1236-3p, hsa-miR-615-3p, hsa-miR-1301-3p, hsa-miR-1909-3p, hsa-miR-623, hsa-miR-27a-3p, hsa-miR-128-3p, hsa-miR-514b-3p
